# oxidase

Organism: Homo sapiens
Source: Harmonizome dataset Phosphosite Textmining Biological Term Annotations
Set type: biological term
Association: protein-biological term associations by occurrence of biological term in abstracts of publications describing phosphosite on protein
Measurement: association by text-mining

Genes (77):
- ADD1 (adducin 1)
- AKT1 (AKT serine/threonine kinase 1)
- BCAR1 (BCAR1 scaffold protein, Cas family member)
- CAMK2A (calcium/calmodulin dependent protein kinase II alpha)
- CAMK2B (calcium/calmodulin dependent protein kinase II beta)
- CAV1 (caveolin 1)
- CAVIN1 (caveolae associated protein 1)
- CDK1 (cyclin dependent kinase 1)
- COX4I1 (cytochrome c oxidase subunit 4I1)
- COX5A (cytochrome c oxidase subunit 5A)
- COX5B (cytochrome c oxidase subunit 5B)
- COX7C (cytochrome c oxidase subunit 7C)
- CREB1 (cAMP responsive element binding protein 1)
- CYBA (cytochrome b-245 alpha chain)
- CYCS (cytochrome c, somatic)
- EGFR (epidermal growth factor receptor)
- EIF4EBP1 (eukaryotic translation initiation factor 4E binding protein 1)
- ENOX2 (ecto-NOX disulfide-thiol exchanger 2)
- ESR1 (estrogen receptor 1)
- EZR (ezrin)
- FYN (FYN proto-oncogene, Src family tyrosine kinase)
- G6PD (glucose-6-phosphate dehydrogenase)
- GAP43 (growth associated protein 43)
- GATA6 (GATA binding protein 6)
- H3C1 (H3 clustered histone 1)
- HVCN1 (hydrogen voltage gated channel 1)
- IRF1 (interferon regulatory factor 1)
- IRF3 (interferon regulatory factor 3)
- IRF8 (interferon regulatory factor 8)
- KDR (kinase insert domain receptor)
- LCK (LCK proto-oncogene, Src family tyrosine kinase)
- MAOA (monoamine oxidase A)
- MAP2K6 (mitogen-activated protein kinase kinase 6)
- MAP3K5 (mitogen-activated protein kinase kinase kinase 5)
- MAPK1 (mitogen-activated protein kinase 1)
- MAPK3 (mitogen-activated protein kinase 3)
- MARCKS (myristoylated alanine rich protein kinase C substrate)
- MSN (moesin)
- MT-CO2 (mitochondrially encoded cytochrome c oxidase II)
- MTOR (mechanistic target of rapamycin kinase)
- NCF1 (neutrophil cytosolic factor 1)
- NCF4 (neutrophil cytosolic factor 4)
- NFKBIA (NFKB inhibitor alpha)
- NOS3 (nitric oxide synthase 3)
- NOX5 (NADPH oxidase 5)
- NOXA1 (NADPH oxidase activator 1)
- NR3C1 (nuclear receptor subfamily 3 group C member 1)
- PAK1 (p21 (RAC1) activated kinase 1)
- PAK2 (p21 (RAC1) activated kinase 2)
- PDE4D (phosphodiesterase 4D)
- PDGFRB (platelet derived growth factor receptor beta)
- PDHA1 (pyruvate dehydrogenase E1 subunit alpha 1)
- PDPK1 (3-phosphoinositide dependent protein kinase 1)
- PGAM1 (phosphoglycerate mutase 1)
- PPARA (peroxisome proliferator activated receptor alpha)
- PPARGC1A (PPARG coactivator 1 alpha)
- PPP1R12A (protein phosphatase 1 regulatory subunit 12A)
- PRDX6 (peroxiredoxin 6)
- PRKAA1 (protein kinase AMP-activated catalytic subunit alpha 1)
- PRKCA (protein kinase C alpha)
- PRKCD (protein kinase C delta)
- PRKCG (protein kinase C gamma)
- PRKCZ (protein kinase C zeta)
- PTK2 (protein tyrosine kinase 2)
- PTK2B (protein tyrosine kinase 2 beta)
- RB1 (RB transcriptional corepressor 1)
- RDX (radixin)
- RELA (RELA proto-oncogene, NF-kB subunit)
- RPS6 (ribosomal protein S6)
- RPS6KB1 (ribosomal protein S6 kinase B1)
- S100A9 (S100 calcium binding protein A9)
- SCN5A (sodium voltage-gated channel alpha subunit 5)
- SH3PXD2B (SH3 and PX domains 2B)
- SRC (SRC proto-oncogene, non-receptor tyrosine kinase)
- SSH1 (slingshot protein phosphatase 1)
- TP53 (tumor protein p53)
- YES1 (YES proto-oncogene 1, Src family tyrosine kinase)
